GOBP_RESPONSE_TO_ORGANOPHOSPHORUS
Mus musculus, MSigDB 2026.2.Mm, GO biological process

response to organophosphorus

Exact source: GO:0046683

Members (146):
Aanat, Abcc9, Acp2, Actr3, Adgrf1, Adipoq, Agxt, Ahr, Akap6, Akap7, Akap9, Alas1, Aldh3a1, Ampd1, Aqp1, Aqp9, Areg, Asph, Ass1, Atp5po, Birc2, Braf, Bsg, Carm1, Casp1,
Ccl2, Cdk2, Cdo1, Cftr, Cib2, Cited1, Cnga3, Col1a1, Cps1, Crem, Crhbp, Crls1, Crtc1, Crtc2, Crtc3, Cyp27b1, Dgkq, Dmtn, Dntt, Duox1, Duox2, Dusp1, Eef2k, Enpp1, Errfi1,
Ezr, Fbn1, Fbp1, Fdx1, Fos, Fosb, Gata1, Gm45837, Got1, Gpd1, Hcn1, Hcn2, Hcn3, Hcn4, Hmga1, Hmgcs2, Hsp90b1, Hspd1, Igfbp5, Il1b, Inhbb, Inpp5k, Ins1, Itpr1, Itpr2,
Itpr3, Jun, Kcne1, Kcnj11, Kcnj8, Kcnq1, Lncbate10, Lpar1, Mmp19, Ndufs4, Npr2, Nt5e, Oxt, P2rx1, P2rx2, P2rx3, P2rx4, P2rx5, P2rx6, P2rx7, P2ry12, P2ry6, Panx1, Pax4, Pck1,
Pde3a, Pde4d, Pdxp, Penk, Per1, Pik3cg, Pik3r1, Pkd2, Pklr, Plcg2, Pnpt1, Ptafr, Pygm, Rap1a, Rap1b, Rapgef1, Rapgef2, Rapgef3, Ren1, Rplp0, Ryr1, Ryr3, Sell, Slc26a3, Slc26a6,
Slc6a3, Slc6a4, Slc8a1, Slc8a3, Sod1, Srebf1, Ssh1, Star, Stc1, Tat, Tifab, Tlr7, Top1, Top2b, Trpc3, Trpm4, Trpv1, Tyr, Vgf, Wnt10b, Zfp36l1
